Organism: Rattus norvegicus
Source: Gene Ontology annotations
Aspect: biological process
Evidence codes: IEA electronic annotation; ISO sequence orthology; ISS sequence or structural similarity

Genes annotated directly (2):
- Gstp1 (glutathione S-transferase pi 1): involved in, ISS; IEA; ISO
- Apod (apolipoprotein D): involved in, ISS; ISO

Genes annotated directly: involved in, ISO (5):
Cd24, Socs5, Nr1h4, C1qtnf3, Erbin

GO term: negative regulation of monocyte chemotactic protein-1 production
Any process that stops, prevents, or reduces the frequency, rate, or extent of production of monocyte chemotactic protein-1.
Identifier: GO:0071638
Synonyms: negative regulation of CCL2 production; negative regulation of MCP-1 production
Parent terms: is a negative regulation of chemokine production; is a regulation of monocyte chemotactic protein-1 production
Regulates: negatively regulates monocyte chemotactic protein-1 production
